GO term: dihydrofolate synthase activity
Species: Arabidopsis thaliana
Database: Gene Ontology annotations
Description: Catalysis of the reaction: ATP + dihydropterate + L-glutamate = ADP + phosphate + dihydrofolate.
Identifier: GO:0008841
Parent terms: is a acid-amino acid ligase activity
Aspect: molecular function
Evidence codes: IBA biological aspect of ancestor; IEA electronic annotation; IGI genetic interaction

Genes annotated directly (1):
- GLA1 (Folylpolyglutamate synthetase family protein): enables, IGI with SGD:S000004719 PMID:11752472; IEA; IBA
